Organism: Homo sapiens
Source: miEAA, GO Annotations indirect mature

microRNAs (133):
- hsa-miR-100-5p
- hsa-miR-10b-3p
- hsa-miR-1228-3p
- hsa-miR-1229-3p
- hsa-miR-124-3p
- hsa-miR-1252-3p
- hsa-miR-1256
- hsa-miR-125a-3p
- hsa-miR-1260b
- hsa-miR-1277-5p
- hsa-miR-1283
- hsa-miR-1285-3p
- hsa-miR-1297
- hsa-miR-138-2-3p
- hsa-miR-155-5p
- hsa-miR-17-3p
- hsa-miR-17-5p
- hsa-miR-183-5p
- hsa-miR-188-3p
- hsa-miR-18a-3p
- hsa-miR-1908-3p
- hsa-miR-190a-3p
- hsa-miR-191-5p
- hsa-miR-1976
- hsa-miR-203a-3p
- hsa-miR-204-5p
- hsa-miR-20a-5p
- hsa-miR-211-5p
- hsa-miR-2114-5p
- hsa-miR-222-3p
- hsa-miR-223-3p
- hsa-miR-2355-3p
- hsa-miR-2467-5p
- hsa-miR-25-3p
- hsa-miR-26a-5p
- hsa-miR-26b-5p
- hsa-miR-3065-5p
- hsa-miR-3074-3p
- hsa-miR-3187-5p
- hsa-miR-3188
- hsa-miR-32-5p
- hsa-miR-3200-3p
- hsa-miR-324-3p
- hsa-miR-324-5p
- hsa-miR-325
- hsa-miR-329-5p
- hsa-miR-335-5p
- hsa-miR-338-5p
- hsa-miR-34a-5p
- hsa-miR-3618
- hsa-miR-363-3p
- hsa-miR-367-3p
- hsa-miR-371a-5p
- hsa-miR-371b-5p
- hsa-miR-372-5p
- hsa-miR-373-5p
- hsa-miR-378a-5p
- hsa-miR-3934-5p
- hsa-miR-3975
- hsa-miR-4272
- hsa-miR-4279
- hsa-miR-4317
- hsa-miR-4325
- hsa-miR-4433a-5p
- hsa-miR-4446-5p
- hsa-miR-4464
- hsa-miR-4465
- hsa-miR-4474-5p
- hsa-miR-4482-3p
- hsa-miR-4646-3p
- hsa-miR-4697-3p
- hsa-miR-4714-3p
- hsa-miR-4722-3p
- hsa-miR-4748
- hsa-miR-4755-5p
- hsa-miR-484
- hsa-miR-485-5p
- hsa-miR-495-3p
- hsa-miR-498-5p
- hsa-miR-5006-3p
- hsa-miR-5011-5p
- hsa-miR-503-5p
- hsa-miR-505-3p
- hsa-miR-508-5p
- hsa-miR-5093
- hsa-miR-513c-5p
- hsa-miR-514b-5p
- hsa-miR-5189-5p
- hsa-miR-548av-3p
- hsa-miR-552-3p
- hsa-miR-5571-5p
- hsa-miR-5588-3p
- hsa-miR-562
- hsa-miR-5688
- hsa-miR-5697
- hsa-miR-612
- hsa-miR-615-3p
- hsa-miR-616-5p
- hsa-miR-623
- hsa-miR-6504-3p
- hsa-miR-6512-3p
- hsa-miR-661
- hsa-miR-6720-5p
- hsa-miR-6727-3p
- hsa-miR-6747-3p
- hsa-miR-6778-3p
- hsa-miR-6790-3p
- hsa-miR-6791-3p
- hsa-miR-6807-5p
- hsa-miR-6819-3p
- hsa-miR-6821-3p
- hsa-miR-6829-3p
- hsa-miR-6832-3p
- hsa-miR-6836-3p
- hsa-miR-6849-3p
- hsa-miR-6860
- hsa-miR-6872-3p
- hsa-miR-6877-3p
- hsa-miR-6884-5p
- hsa-miR-7-1-3p
- hsa-miR-7-2-3p
- hsa-miR-7151-3p
- hsa-miR-7159-3p
- hsa-miR-7159-5p
- hsa-miR-744-5p
- hsa-miR-764
- hsa-miR-766-3p
- hsa-miR-7703
- hsa-miR-8065
- hsa-miR-92a-3p
- hsa-miR-92b-3p
- hsa-miR-939-3p
- hsa-miR-99a-5p

microRNA set: positive regulation of signal transduction by p53 class mediator (GO:1901798)
